congenital facial palsy with ptosis and velopharyngeal dysfunction
Mus musculus, Alliance of Genome Resources disease annotations

A syndrome characterized by variable congenital nonprogressive bilateral facial palsy, velopharyngeal dysfunction, and ptosis, without limitation of ocular abduction, limb abnormalities, or impaired cognition that has material basis in heterozygous mutation in the TUBB6 gene on chromosome 18p11.

Identifier: DOID:0070743
Synonyms: FPVEPD; TUBB6-related condition
Parent terms: is a autosomal dominant disease; is a facial paralysis; is a syndrome
Evidence codes: IEA electronic annotation

Associated genes (1):
- Tubb6 (tubulin, beta 6 class V): implicated via orthology, IEA based on TUBB6 (Hsa)
